carbohydrate phosphorylation
Escherichia coli K-12, Gene Ontology annotations

The process of introducing a phosphate group into a carbohydrate, any organic compound based on the general formula Cx(H2O)y.

Identifier: GO:0046835
Parent terms: is a carbohydrate metabolic process; is a phosphorylation
Aspect: biological process
Evidence codes: IBA biological aspect of ancestor; IDA direct assay; IEA electronic annotation; IMP mutant phenotype

Genes annotated directly (8):
- galK (galactokinase): involved in, IEA
- rbsK (ribokinase): involved in, IEA
- dhaM (dihydroxyacetone kinase subunit M): involved in, IDA PMID:11350937; IBA
- waaY (lipopolysaccharide core heptose (II) kinase): acts upstream of or within, IMP PMID:9756860
- dhaK (dihydroxyacetone kinase subunit K): involved in, IDA PMID:11350937
- waaP (lipopolysaccharide core heptose (I) kinase): acts upstream of or within, IDA PMID:9756860
- yihV (6-deoxy-6-sulfofructose kinase): acts upstream of or within, IDA PMID:24463506
- dhaL (dihydroxyacetone kinase subunit L): involved in, IDA PMID:11350937

Complexes and other annotated entities (1):
- Dha Kinase: involved in, IDA PMID:11350937
